Organism: Escherichia coli K-12
Source: Gene Ontology annotations
Aspect: biological process
Evidence codes: IDA direct assay; IMP mutant phenotype

Genes annotated directly (2):
- dnaN (beta sliding clamp): acts upstream of or within, IDA PMID:3283127
- rep (ATP-dependent DNA helicase Rep): acts upstream of or within, IMP PMID:1100854; IMP PMID:4616950

Further genes annotated to more specific terms (1):
dam

GO term: bacterial-type DNA replication
The DNA-dependent DNA replication, exemplified by prokaryotes, that occurs as part of the cell cycle. Prokaryotic DNA replication is bi-directional and originates at a single origin of replication on the circular genome.
Identifier: GO:0044787
Synonyms: bacterial-type cell cycle DNA replication
Parent terms: is a cell cycle DNA replication
Child terms with annotated genes: bacterial-type DNA replication initiation (1)
